regulation of proton transport
Drosophila melanogaster, Gene Ontology annotations

Any process that modulates the frequency, rate or extent of proton transport into, out of or within a cell, or between cells, by means of some agent such as a transporter or pore.

Identifier: GO:0010155
Parent terms: is a regulation of monoatomic cation transmembrane transport
Regulates: regulates proton transmembrane transport
Aspect: biological process
Evidence codes: IMP mutant phenotype

Genes annotated directly (1):
- ATPsynbetaL (ATP synthase, beta subunit-like): involved in, IMP PMID:21775472
